Relations of Homo sapiens GRB2 in MSigDB transcription factor motif sets, through Pathway Commons

GRB2 has its expression controlled by ATF6; CUX1; E4F1; EGR1; EGR2; EGR3; EGR4; ELF1; ELK1; MYOD1; NR3C1; NRF1; PGR; SP1; TCF3.